Cell type: Endocrine cell, Skin
Species: Homo sapiens
Database: CellMarker 2.0
Cell Ontology: CL:0000163
Papers: Allosteric inhibition of SHP2 uncovers aberrant TLR7 trafficking in aggravating psoriasis. EMBO molecular medicine 2021 (PMID 34936223)
Tissue: Skin
Condition: normal

Marker genes (1):
- PECAM1 (platelet and endothelial cell adhesion molecule 1): experiment (PMID 34936223)
